Transcription factor: ZNF253 (zinc finger protein 253)
Species: Homo sapiens
Database: ChEA3, GTEx co-expression library
Content: the 300 genes whose expression follows the factor's most closely across GTEx samples

Co-expressed genes (300):
ZNF181, OSGEPL1, SP4, RPAP2, ZNF510, ZNF776, ZNF594, ZNF772, GIN1, ZNF566, ZNF175, VN1R1, ZNF420, ZNF197, ZNF527, ZNF549, ZSCAN30, SNRNP48, SPIN3, ZNF41, BIVM, ZNF302, ZKSCAN8P1, ACVR2B, MRS2,
ZNF225, USP45, ZNF620, CNOT7, ZFP3, GTPBP10, ZNF132, ZNF605, TUBGCP4, SLC25A46, ANKRD26, ZNF737, TIGD7, NKAPD1, ZNF30, FAM133B, GPATCH8, ZNF283, RCHY1, ZNF235, ZNF493, FAN1, MTERF4, NDUFAF6, TRMT13,
KBTBD3, CUL5, CECR2, ZNF227, ZNF790, NARS2, ZNF671, ZNF182, ZNF614, TEFM, TUBA8, ZNF285, TTC33, ZNF45, WDCP, ZNF585A, ZNF547, MRPS31, ZFP30, ZNF626, ZNF407-AS1, ASNSD1, ARL14EP, MTERF1, UQCC6,
ZNF112, ZNF530, ZIK1, PTGR3, ORC4, ZNF37A, TSLIG2, RBAK, LIPT1, HMG20A, ZBTB41, ZNF491, SNHG21, TOGARAM1, ZNF721, ABHD18, DPF3, DFFB, ZNF619, ZNF780B, GPALPP1, ZNF879, MICU2, THEM4, CASP8AP2,
MISO1, METTL15, ZBTB6, ANK1, ETFBKMT, ZNF674, RFXAP, DTWD2, ZNF419, MRPL50, LINC01719, EBAG9, RBM48, RNF146, CDH15, VWA8, RSAD1, KCNJ12, ZNF17, MCM3AP-AS1, ZFP37, GNRHR2, ZNF337, PTPN4, IMMP1L,
ERCC6L2-AS1, KLHL28, TRIM68, ZNF550, QRSL1, ZNF260, ZNF484, DNAJC16, FASTKD3, RPP14, MAP10, TBCE, WDR89, ZNF785, ZSCAN26, KIN, RBM41, BCDIN3D-AS1, GCFC2, DIS3L, PAXIP1, CCDC43, PHF6, ZNF480, ZNF91,
ZNF551, PLCL2, ZC3H8, HARS2, ZNF195, LYSMD1, TTC21B, POLR3F, ZFP14, ZNF461, USF3, TSTD2, ZNF606, ZBED8L, ZNF221, MTERF3, RANBP6, ZNF774, TAS2R14, ZNF418, SNX4, ZNF568, L2HGDH, CCDC28B, ZYG11B,
TRMT61B, CCDC32, TRIM32, C17orf75, DENND5B, TRIM52, EPM2AIP1, SIRT4, RWDD3, PAXIP1-AS2, ZNF32-AS1, ZNF234, GEMIN2, TARS3, ZNF180, TMEM161B-DT, CEP295, ZNF417, STAM-DT, OIP5-AS1, LRPPRC, TDRKH-AS1, COA1, PYGO1, DET1,
ICE1, MLH3, ZNF92, THAP5, ZNF680, RMP64, FAM185A, HERC1, NKAPP1, ZNF485, GFM1, ZNF397, DCLRE1A, ZNF75A, PDIK1L, YIPF4, COG2, DCAF17, USP22, USP48, CHD7, TBC1D10A, ZNF382, ALS2, ZNF567-DT,
DNAJC24, MPHOSPH9, IBTK, PNPT1, ZNF579, FNDC5, DENND4A, GPHN, USP24, MRPS5, TRMT9B, ZNF14, RBL1, ZNF507, PROX2, COQ5, OMA1, MTO1, ZSWIM1, ZFP82, RBM18, UQCC1, ZSCAN21, CNOT4, RBFADN,
PCBD2, METRNL, PUS7L, PEX12, DNA2, KRIT1, REPIN1, CHN2, PDK2, DHPS, ZNF816, ZNF347, SLC35E2A, PHKB, NEU3, TMEM266, UPF3B, THAP6, EML5, LINC00562, ZNF33A, MTRF1, ZNF702P, LINC00667, JRK,
ZNF32-AS2, RPRD2, SLC25A34, CASTOR3P, ZFPM2, ZXDA, TAS2R4, ZNF615, ZKSCAN7, UCHL5, PAXIP1-DT, STARD4-AS1, SMG1, PDE6C, ZNF224, BLTP3A, TCAIM, PPID, MAB21L1, COQ3, ANKRD39, ACADM, MIR3936HG, LINC00515, CBR4
